autosomal recessive nonsyndromic deafness 18B
Xenopus tropicalis, Alliance of Genome Resources disease annotations

An autosomal recessive nonsyndromic deafness that has material basis in mutation in the OTOG gene on chromosome 11p15.

Identifier: DOID:0110474
Synonyms: autosomal recessive deafness 18B; AUTOSOMAL RECESSIVE NONSYNDROMIC HEARING LOSS 18B; DFNB18B; OTOG-RELATED CONDITION; OTOG-RELATED DISORDERS
Parent terms: is a autosomal recessive nonsyndromic deafness; is a Autosomal Recessive Nonsyndromic Deafness 18
Evidence codes: IEA electronic annotation

Associated genes (1):
- otog (otogelin): implicated via orthology, IEA based on OTOG (Hsa), Otog (Mmu)
